# factor XI deficiency

Organism: Xenopus tropicalis
Source: Alliance of Genome Resources disease annotations
Evidence codes: IEA electronic annotation

A hemophilia that is characterized by deficiency of factor XI clotting factor and mild prolonged bleeding, especially of mucosal sites following trauma, and has material basis in homozygous, compound heterozygous, or heterozygous mutation of the coagulation factor XI gene of chromosome 4q35.2.

Associated genes (1):
- klkb1 (kallikrein B1): implicated via orthology, IEA based on F11 (Hsa), F11 (Mmu)

Identifier: DOID:2229
Synonyms: congenital factor XI deficiency; F11 deficiency; F11-RELATED CONDITION; factor XI deficiencies; hemophilia C; hereditary factor XI deficiency disease
Parent terms: is a autosomal genetic disease; is a hemophilia; is a hemorrhagic disease; is a Inherited Blood Coagulation Disease; is a Coagulation Protein Disorders
